Relations of Homo sapiens IL34 in MSigDB transcription factor motif sets, through Pathway Commons

IL34 has its expression controlled by ATF2; GATA1; GATA3; GTF2A1; GTF2A2; LMO2; MYOD1; NFIL3; REPIN1; RFX1; RXRB; TCF12.